oxidoreductase activity, acting on the aldehyde or oxo group of donors, NAD or NADP as acceptor
Candida dubliniensis CD36, Gene Ontology annotations

Catalysis of an oxidation-reduction (redox) reaction in which an aldehyde or ketone (oxo) group acts as a hydrogen or electron donor and reduces NAD or NADP.

Identifier: GO:0016620
Parent terms: is a oxidoreductase activity, acting on the aldehyde or oxo group of donors
Child terms with annotated genes: methylmalonate-semialdehyde dehydrogenase (acylating, NAD+) activity (1)
Aspect: molecular function
Evidence codes: IEA electronic annotation

Genes annotated directly: enables, IEA (13):
ALD5, ALD6, ARG5,6, CD36_00340, CD36_03230, CD36_30260, CD36_71830, CD36_83470, HOM2, MSC7, PRO2, PUT2, TDH3
